Organism: Homo sapiens
Source: miEAA, NPInter mature

microRNAs (1):
- hsa-miR-149-3p

microRNA set: MICAL1
